# Diclofenac Action Pathway

Organism: Homo sapiens
Source: PathWhiz, Enrichment Map gene sets

Genes (29):
- AKR1C3 (aldo-keto reductase family 1 member C3)
- ALOX12 (arachidonate 12-lipoxygenase, 12S type)
- ALOX12B (arachidonate 12-lipoxygenase, 12R type)
- ALOX15 (arachidonate 15-lipoxygenase)
- ALOX15B (arachidonate 15-lipoxygenase type B)
- ALOX5 (arachidonate 5-lipoxygenase)
- CBR1 (carbonyl reductase 1)
- CYP2B6 (cytochrome P450 family 2 subfamily B member 6)
- CYP2C8 (cytochrome P450 family 2 subfamily C member 8)
- CYP2E1 (cytochrome P450 family 2 subfamily E member 1)
- CYP2J2 (cytochrome P450 family 2 subfamily J member 2)
- CYP2U1 (cytochrome P450 family 2 subfamily U member 1)
- CYP4A11 (cytochrome P450 family 4 subfamily A member 11)
- CYP4F2 (cytochrome P450 family 4 subfamily F member 2)
- CYP4F3 (cytochrome P450 family 4 subfamily F member 3)
- CYP4F8 (cytochrome P450 family 4 subfamily F member 8)
- EPHX2 (epoxide hydrolase 2)
- GGT1 (gamma-glutamyltransferase 1)
- GPX1 (glutathione peroxidase 1)
- LTA4H (leukotriene A4 hydrolase)
- LTC4S (leukotriene C4 synthase)
- PLA2G4B (phospholipase A2 group IVB)
- PRXL2B (peroxiredoxin like 2B)
- PTGDS (prostaglandin D2 synthase)
- PTGES (prostaglandin E synthase)
- PTGIS (prostaglandin I2 synthase)
- PTGS1 (prostaglandin-endoperoxide synthase 1)
- PTGS2 (prostaglandin-endoperoxide synthase 2)
- TBXAS1 (thromboxane A synthase 1)

Identifier: PW000135
